# CATARACT, AUTOSOMAL DOMINANT

Organism: Homo sapiens
Source: Enrichr library DisGeNET
Set type: genes associated with a disease
Resource: https://www.disgenet.org

Genes (10):
BFSP2, CRYAA, CRYBB1, CRYBB2, CRYGS, GJA8, LOC102724652, MIP, STS, TMEM114
